Organism: Homo sapiens
Source: ChEA3 tissue library, liver
Content: genes co-expressed with the factor in samples of this tissue

Co-expressed genes (300):
CD160 FASLG KLRB1 STK17A PYHIN1 LCK FTH1P22 EOMES CD69 PTGDR ARHGAP9 CD244 TOMM20P2 CCL3 COLQ IL2RB CD3E TRBJ1-5 MATK PTPN22 RGS1 AOAH NLRC3 IL23R XCL1
CCL4 TRBC1 SAMD3 RP11-23J18.1 DENND2D PSTPIP1 TRGV9 KLRF1 LAT2 SIGLEC17P ALOX5AP PRKCH RP4-742C19.12 KLRK1 TRDC DUSP2 FOS GZMK PTPRC IL16 SASH3 KRT73 ACAP1 TRBJ1-2 XCL2
CTD-2320J21.1 TIGIT SLAMF7 IKZF3 TRGV7 LY9 PTPRCAP PTGER4 SLC4A10 IFNG GIMAP6 DUSP1 CTC-550B14.10 FCMR BTBD6P1 CYRIB PIK3CD TAGAP RP11-277P12.6 LAX1 RASSF5 GPR68 IFNL1 CXCR6 TRGV8
RP11-1094M14.7 TRDJ4 STAT4 RPL29P29 TRBJ1-3 TRBVA TRDJ1 TMIGD2 PITPNC1 SH2D1A TRGC2 TRBJ2-3 SH2D1B TRBJ1-1 RP4-738P11.4 CDK5R1 CD96 TRBJ1-6 RASGRP1 CD247 TRAJ49 APOBEC3G TRBJ1-4 GIMAP1-GIMAP5 INPP4A
GPR171 GZMA GZMOP PTPN4 PVRIG TRGV10 TRGC1 TRAF3IP3 SLAMF6 RHOH IL12RB2 KLRC1 NCR1 TOX CD2 TRGJP1 SIGLEC7 LPXN KLRG1 TRBJ2-2P RP11-452K12.6 RAC2 RP11-848P1.7 RP11-167N4.4 RASAL3
TBC1D10C ARHGAP45 TRDJ2 WDSUB1 FGD3 MYLIP FYN RP11-548K12.5 RP11-705C15.2 GIMAP7 NCR3 LCP1 KLRD1 AC013264.1 TRAJ48 RPL21P38 BCORP1 JAKMIP1 IL27RA AC004824.1 AC004824.2 IGHV1OR15-1 RP11-294C11.4 YPEL1 RCBTB2
SYTL3 FSD1 H3-3B TRBJ2-4 RPL38P4 PARP8 CYTIP TRGJP2 CTD-3073N11.5 FCRL6 NFKBIA SEPTIN1 BTG1 HNRNPA1P70 ITK NCR2 RP11-402J7.2 TXK RASSF1 RASA2 BET1P1 RP11-1252D15.1 STK10 USP28 KLRC2
TRAJ47 TMC8 TMSB10P1 ADGRE5 GPR174 SIPA1 SRSF7 CD300A DDX5 PPP1R15A TRBC2 IL2RG KRTAP16-1 CARMIL2 PMAIP1 HMGB3P32 CMC1 RGS2 PWWP2AP1 IPCEF1 ITGAL DEF6 STK17B RP4-738P11.3 CST7
ARHGEF3 ARHGAP30 KLRC3 NKG7 CARD17P LSP1P1 RP11-170L3.2 RP11-524L6.3 RP11-95M15.2 BIN2P2 HSPA6 SLFN12L GIMAP1 UBASH3A CD53 RCSD1 CCL4L2 JAK1 TRGJP ANXA2R BTG2 CARD11 TBCC INPP5D TRBVB
CD7 FGR SPRY2 RP11-799D4.1 TRAJ61 GNG2 SACM1L DNAJB1 TRAJ55 CORO1A TRAJ43 TRAT1 IRF8 RP11-282M24.1 RP11-548K12.7 RUNX2 ARAP2 SYNRG RP11-566K19.11 RP11-182I10.2 LRIT2 CBFB PDE7A HCST PTGER2
RP3-492P14.2 CLEC2B TRAJ46 RP11-1094M14.8 RP11-848D3.4 IER2 CCDC69 PEBP1P3 RP11-91I11.1 TMEM247 PLEKHF1 CLDND1 CTD-2525I3.8 SLA PLCL2 SRSF5 IRF1 RP11-493E3.2 CCND3 IKZF1 NSMCE3 HSH2D CXCR4 DOK2 RP11-13L2.1
PARVG TNFSF8 RP11-686D22.10 KIR2DL4 AGTRAP SEPTIN2P1 APBA2 ETS1 JUNB AC010518.2 CST2P1 TYROBP ITGB2 RP11-578F21.10 GNGT2 TKTL1 GZMM FCRL3 SH2D3C TSEN54 RPL18AP15 KIR3DP1 ZFP36L2 RAB8B TRAJ56

Transcription factor: MYBL1 (MYB proto-oncogene like 1)
